Relations of Homo sapiens ZNF704 in curated interaction databases, through Pathway Commons

ZNF704 interacts with ARID4A (IntAct/BioGRID) [PMID 28514442, 33961781]; ARID4B (IntAct/BioGRID) [PMID 28514442, 33961781]; BRMS1 (IntAct/BioGRID) [PMID 28514442, 33961781]; BRMS1L (IntAct/BioGRID) [PMID 28514442, 33961781]; BTRC (IntAct/BioGRID) [PMID 26091241, 28514442, 33961781]; CUL1 (IntAct/BioGRID) [PMID 28514442, 33961781]; DCP1B (IntAct/BioGRID) [PMID 28514442, 33961781]; FBXW11 (IntAct/BioGRID) [PMID 25332235, 26091241, 28514442, 33961781]; FBXW5 (IntAct/BioGRID) [PMID 28514442]; HDAC3 (BioGRID) [PMID 33961781]; HNRNPL (BioGRID) [PMID 28611215]; IMPDH1 (IntAct/BioGRID) [PMID 28514442]; ING2 (IntAct/BioGRID) [PMID 28514442, 33961781]; KRT8 (IntAct/BioGRID) [PMID 30021884]; RECK (BioGRID) [PMID 32296183]; SAP130 (IntAct/BioGRID) [PMID 28514442, 33961781]; SAP30 (IntAct/BioGRID) [PMID 28514442, 33961781]; SAP30L (IntAct/BioGRID) [PMID 28514442, 33961781]; SIN3A (IntAct/BioGRID) [PMID 28514442, 33961781]; SUDS3 (IntAct/BioGRID) [PMID 28514442, 33961781]; TPM2 (IntAct/BioGRID) [PMID 28514442]; VIRMA (BioGRID) [PMID 29507755].